Gene set: regulation of developmental growth (GO:0048638)
Species: Danio rerio
Database: FishEnrichr library GO Biological Process 2018
Set type: genes annotated to a Gene Ontology biological process

Genes (27):
ntn1b cxcr4b extl3 kif15 ewsr1a atg5 kmt5c sema3d chrna1 becn1 clstn1 shha ptk7a orc1 sec14l8 ntn1a plcd4a cxcl12a ext2 igfbp2a lats1 lats2 igfbp2b dcc kmt5b
hhex yap1
